Disease: retinal dystrophy with leukodystrophy
Species: Danio rerio
Database: Alliance of Genome Resources disease annotations
Description: A peroxisomal disease that is characterized by a peroxisomal enzyme deficiency caused by impaired very long chain fatty acid (VLCFA) metabolism and that has material basis in homozygous mutation in the ACBD5 gene on chromosome 10p12.
Identifier: DOID:0080946
Synonyms: ACBD5 deficiency; RDLKD
Parent terms: is a autosomal recessive disease; is a leukodystrophy; is a retinal disease; is a peroxisomal disease
Evidence codes: IEA electronic annotation

Associated genes (2):
- acbd5a (acyl-CoA binding domain containing 5a): implicated via orthology, IEA based on ACBD5 (Hsa), Acbd5 (Mmu)
- acbd5b (acyl-CoA binding domain containing 5b): implicated via orthology, IEA based on ACBD5 (Hsa), Acbd5 (Mmu)
